Kinase: ALPK3 (alpha kinase 3)
Species: Homo sapiens
Database: KEA3, STRING library
Content: functional partners from STRING

Associated proteins (221):
A1BG-AS1, ABCC1, ABCC6, ABHD4, ACTC1, ADSS1, AGL, AIPL1, ALPK1, ALPK2, APOB, AREL1, ARID5B, ARMC9, ASB2, ATF6, ATP1A2, ATP8A2, BAIAP2L2, BIN1, BIRC8, BMP2K, BRS3, C10orf67, C1orf167,
C1QTNF4, C7orf25, CALM1, CAPZB, CASS4, CASTOR3P, CCDC3, CELF1, CLN3, CLSTN2, COPZ2, COX6C, CRYBG1, CRYGS, CSNK1A1L, CTSS, CUL7, CXXC5, D2HGDH, DDX55, DEF8, DNAJB5, DRAXIN, DTD2, DTNA,
DUSP13B, DYM, ECH1, EEF2, EEF2K, EHD3, EIF2AK3, EMP1, EN2, ENO3, FAM171A1, FBLN1, FCSK, FERMT2, FHL2, FHOD3, FILIP1L, FLNC, FNDC1, FNDC5, FRMD3, FXYD6, GALNT7, GALR2, GATD3,
GJB7, GPR25, GREB1L, GRTP1, GSK3A, HEATR5A, HES6, HLA-DRB5, HSD11B1L, HSP90AA1, HSPA6, HSPB7, IFT54, IGF2BP2, IMPA2, INPP5F, ITPR2, KANSL1L, KCNIP3, KCNV2, KIAA0319L, KLF15, KLHDC7B, LEMD2, LINC03122,
LMAN2, LRRC4C, LY6G5C, LYST, MAP1LC3B, MDN1, MEF2A, MLIP, MRGPRF, MS4A4A, MS4A6A, MS4A6E, MTCH2, MXD3, MYBPC3, MYO1A, MYO1B, NEURL2, NKX2-5, NMB, NMBR, NME8, NMRK2, NT5C2, NUP160,
OBSCN, OR4X1, OR5C1, OR7C2, ORC3, PABPC1, PAIP2, PAK5, PAX4, PCDH7, PDLIM3, PGAM2, PHYHD1, PLBD1, PPP1R3B, PRICKLE2, PROM2, PRSS54, PSMD1, PTPRT, PYGM, RAPSN, RBM17, RBM20, RBM38,
RFX3, RHBDF1, RIN3, RNFT2, ROGDI, RPL22, RSPH3, RTN2, RYR1, SAGE1, SARS2, SEC11A, SEC11C, SELENBP1, SELENOW, SESN1, SLC16A8, SLC24A4, SLC28A1, SLC33A2, SLC39A13, SLC44A4, SMOX, SMPX, SNX18,
SORBS1, SPHKAP, SPINK14, SYTL3, TAC4, TCFL5, TECRL, TESK2, TGM6, TMED10, TMEM134, TMEM178A, TMEM181, TMEM38A, TNNC1, TNNT2, TPT1, TRAK1, TRIM54, TRIM55, TRPM6, TRPM7, TSPAN7, TTN, TTYH2,
TXNL4A, UBXN7, ULK4, USP25, USP54, VCL, VPS39, WDFY4, WDR25, WDR73, XIRP1, YIPF5, YIPF7, ZBTB1, ZBTB17, ZCWPW1, ZMYM6, ZNF474, ZNF518B, ZNF592, ZSCAN2
